Gene set: Increased Neutrophil Cell Number MP:0000219
Species: Mus musculus
Database: Enrichr library MGI Mammalian Phenotype Level 4 2024
Set type: genes associated with a phenotype
Resource: http://www.informatics.jax.org/

Genes (311):
Spred1, Lgals9, Sec63, Cdh5, Cmklr1, Kras, St6gal1, Man2b2, Col17a1, Rnf149, Slc33a1, Npas2, Camsap3, Irag1, Col1a2, Hr, Prex1, B4galnt2, Ciz1, Fgfbp3, Eng, Mllt10, Nckap1l, Sh3tc1, Blnk,
Dtnbp1, Trim31, Ubox5, Bcr, Gabarapl2, C4a, Ache, Stk4, Ace2, Syk, Neil2, Ier3, Adora2a, Cilk1, Setx, Cabp1, Nos3, Plau, Sdc4, Was, Stat1, Nedd4l, Zrsr2, Nalcn, Pik3c2a,
Adipor1, Il2rg, Arhgap21, Rbp1, Tcaim, Lmbr1l, Lyn, Abcg1, Dcc, Arhgap25, Hddc2, Gmds, Tnf, Apbb1ip, Slc13a3, Fam151b, Pank3, Notch3, Fut4, Nsun5, Aqp1, Agtrap, Spta1, Sun1, Eef1d,
Prtn3, Hycc1, Klhdc2, Prpf3, Itgb2, Tagln2, Clec10a, Sox21, Tent5a, Brd9, Bckdha, Duoxa2, Lmod3, Atn1, Abce1, Pilra, Afap1l2, Atp5mk, Adamdec1, Ehmt1, Bmal1, C2cd3, Pik3r5, Nsg1, Gnpda1,
Slc11a1, Gsn, Lepr, Sos1, Il2ra, Podxl2, Cdh10, Nagk, Metrn, Scarb2, Thbs1, Kmt2a, Zfp260, Tnfrsf1a, Il6st, Stim1, Kmt2e, Fzd9, Fcgr2b, Foxn1, Gata1, Zfp207, Epdr1, Il17b, Dcaf12,
Cd82, Lcn2, Snd1, Commd9, Mgrn1, Chia1, Ldha, Peli1, Smoc1, Adipor2, Smpdl3b, Prkab1, Havcr1, Morc3, Akna, Tnip1, Prkdc, Atp6v0d1, Plac8, Gcnt1, Clca1, Slc7a7, Fas, Rubcn, Kcne1,
Sftpd, B4galt1, Parp12, Ajuba, Phf8, Btc, Fbn1, Bach2, Tnfaip8, Nexmif, Glrb, Ticam1, Klk4, Cd300a, Fes, Timp2, Tcim, Mir223, Camp, Ptprc, DEFB4A, SLFN12, CCL13, Mims2, Fkbp5,
Krt8, Trio, Ank1, Col4a3, Bscl2, Rasgrp1, Ptch2, Spz1, Coasy, Bnc1, Ppbp, Wdr1, Cyp19a1, Mki67, Ugcg, Pde2a, Dsg3, Jak3, Ppp1r18, Gnai2, Fam3d, Lrrk1, Mfsd1, Cd74, Adgrl4,
Il2rb, Bcs1l, Cybb, Synpo2, Dok7, Tet2, Zdhhc13, Slc35c1, Smc5, Irf4, Abcc9, Spr, Cacybp, Zfpm1, Ptpn6, Mllt6, Pik3cg, Usp21, Gpr17, Col4a5, Zfp36, Hprt1, Dpp4, Selp, Id1,
Rap1gap, Inpp5k, Raf1, Mefv, Spink5, Upf3b, Lpin3, Crppa, Setdb2, Xrcc5, Vtcn1, Abcb4, Cd59a, Pik3cd, Zfp474, Selplg, Ikzf3, Ppp2r5c, Tlx1, Rac2, Ppp1r17, Asah1, Plce1, Retnlb, Nav2,
Chordc1, Ing4, Kcnj9, Ncoa2, Spi1, Pou2af1, Kbtbd3, Trib1, Dlgap2, Pkd1, Vps33a, Chrna5, Lbr, Phyh, Aars2, Armc2, STRA6LP, Cyp1a1, Smad3, Flt3l, Hif1an, Lta, Smap1, Pomt1, Irf8,
Nlrp3, Ccr4, Duox2, C9orf72, Itgam, Diaph1, Tnfrsf11a, Clcnka, Sbf1, Rela, Abcc2, Shisa6, Itgal, Sele, Ociad1, Ptpn11, Kdm5a, Socs3, Emc8, Cxcr2, Hirip3, Fbxl19, Timp1, Cers1, Yod1,
Inpp5d, Esr2, Fbxw8, Zbtb46, Tbx20, Usp25, Icam1, Dock2, Il5, Fasl, Sh2b3
